Organism: Nakaseomyces glabratus CBS 138
Source: Gene Ontology annotations
Aspect: biological process
Evidence codes: IEA electronic annotation

Genes annotated directly (1):
- YCF1 (ATP-binding cassette glutathione S-conjugate transporter YCF1): acts upstream of or within, IEA

GO term: glutathione transmembrane import into vacuole
The directed movement of glutathione into the vacuole across the vacuolar membrane.
Identifier: GO:0071996
Synonyms: glutathione transport into vacuole
Parent terms: is a vacuolar transmembrane transport; is a glutathione transmembrane transport
